# SS18

Organism: Homo sapiens
Source: miEAA, NPInter mature

microRNAs (67):
hsa-miR-513a-3p, hsa-miR-199a-5p, hsa-miR-204-5p, hsa-miR-193b-3p, hsa-miR-652-3p, hsa-miR-532-3p, hsa-miR-28-3p, hsa-miR-369-3p, hsa-miR-331-3p, hsa-miR-649, hsa-miR-374a-3p, hsa-miR-769-3p, hsa-miR-497-3p, hsa-miR-205-5p, hsa-miR-551b-5p, hsa-miR-370-3p, hsa-miR-135b-3p, hsa-miR-708-3p, hsa-miR-495-3p, hsa-miR-3681-3p, hsa-miR-624-3p, hsa-miR-429, hsa-miR-6893-3p, hsa-miR-604, hsa-miR-371a-3p,
hsa-miR-409-5p, hsa-miR-374b-3p, hsa-miR-129-2-3p, hsa-miR-214-5p, hsa-miR-128-3p, hsa-miR-135a-5p, hsa-miR-647, hsa-miR-142-3p, hsa-miR-4270, hsa-miR-655-3p, hsa-miR-548x-3p, hsa-miR-122-3p, hsa-miR-181a-2-3p, hsa-miR-200c-3p, hsa-miR-4256, hsa-miR-26b-3p, hsa-miR-186-3p, hsa-miR-193a-3p, hsa-miR-377-3p, hsa-miR-892b, hsa-miR-3133, hsa-miR-3138, hsa-miR-551a, hsa-miR-491-3p, hsa-miR-300,
hsa-miR-374c-5p, hsa-miR-381-3p, hsa-miR-216a-3p, hsa-miR-483-3p, hsa-miR-670-5p, hsa-miR-526b-3p, hsa-miR-200b-3p, hsa-miR-218-1-3p, hsa-miR-664a-3p, hsa-miR-3126-3p, hsa-miR-338-3p, hsa-miR-589-3p, hsa-miR-1321, hsa-miR-138-2-3p, hsa-miR-512-3p, hsa-miR-548d-3p, hsa-miR-490-3p
